Gene list: Human papillomavirus type 49 E7 protein (gene: E7)
Species: Homo sapiens
Database: Enrichr library Virus-Host PPI P-HIPSTer 2020
Set type: human proteins that interact, or are predicted to interact, with a virus or viral protein
Resource: http://phipster.org/

Genes (33):
- SQSTM1 (sequestosome 1)
- UBD (ubiquitin like modifier D)
- STAT3 (signal transducer and activator of transcription 3)
- PFAS (phosphoribosylformylglycinamidine synthase)
- MSN (moesin)
- EZR (ezrin)
- TXN (thioredoxin)
- RAD23B (RAD23 nucleotide excision repair protein B)
- UBC (ubiquitin C)
- FN1 (fibronectin 1)
- SRC (SRC proto-oncogene, non-receptor tyrosine kinase)
- TRIM28 (tripartite motif containing 28)
- PDIA2 (protein disulfide isomerase family A member 2)
- SUMO2 (small ubiquitin like modifier 2)
- SUMO1 (small ubiquitin like modifier 1)
- EGFR (epidermal growth factor receptor)
- VARS1 (valyl-tRNA synthetase 1)
- HP (haptoglobin)
- GRB2 (growth factor receptor bound protein 2)
- ELAVL1 (ELAV like RNA binding protein 1)
- TP53 (tumor protein p53)
- STAT1 (signal transducer and activator of transcription 1)
- CD8A (CD8 subunit alpha)
- RB1 (RB transcriptional corepressor 1)
- VCAM1 (vascular cell adhesion molecule 1)
- RBL2 (RB transcriptional corepressor like 2)
- TARS1 (threonyl-tRNA synthetase 1)
- ARHGEF4 (Rho guanine nucleotide exchange factor 4)
- CCNB1 (cyclin B1)
- DPPA5 (developmental pluripotency associated 5)
- PCBP2 (poly(rC) binding protein 2)
- RBL1 (RB transcriptional corepressor like 1)
- BRCA1 (BRCA1 DNA repair associated)
